Set: PMC4450068-ppat.1004643.s001.docx-0-Table S1 - Genes Significantly Up- Or Down-Regulated In pDCs After 4H Of Stimulation With A Fumigatus Hyphae
Species: Homo sapiens
Database: Enrichr library Rummagene signatures
Study: PMC4450068
Set type: gene sets mined from supplementary tables of open-access papers
Resource: https://rummagene.com/

Labelled up (133):
IL13, HAPLN3, CXCL3, NBEAL1, ACOD1, STAMBPL1, TRANK1, NCS1, HSH2D, NOCT, TMCC3, CEBPB, PRPF8, MMP10, OTUD1, SLC38A5, SLAMF6, AREG, EDN1, EPSTI1, ABCB10, ATP2B1, CCL20, RUNX3, CD274,
TSPO, ARF3, CHMP1B, CXCL1, CXCL10, HINT1, PHGDH, LAMP3, COPZ1, SEC61B, SPATS2L, SGMS2, DNAJC6, ANKRD28, EEPD1, PDGFRL, PAG1, CLEC2D, PNPT1, MAFB, IKZF2, KRT23, TRMT5, PARP12, CMPK2,
KCTD12, CFL1, SCYL3, BST1, MORN3, VCAN, NARS1, PYHIN1, DHRS9, PHLDA1, STAT2, KSR1, MAPK6, NPM1, TSPAN33, CCR7, ASPHD2, RTCB, PLBD1, MNDA, SLC7A11, AIF1, SHFL, TBC1D13, NFAT5,
ANTXR2, ZER1, TRAFD1, EIF3F, FCRL3, STAP1, BCL2L1, F5, RSAD2, TXN, CPVL, HERC6, MX2, C5AR1, SULT1B1, CMSS1, GUK1, TAP2, HESX1, CANX, STAT4, LIPN, SAMD9L, CD200, ETS2,
MASTL, SMPDL3A, CD180, DIPK1A, TNFSF14, SIDT1, ILF2, PELI1, MX1, RRP12, MYADM, NEIL1, MLLT11, FAM117B, RGCC, SIPA1L1, FCRL5, EBF1, CXCL2, EREG, IGFBP4, NFATC2, B4GALT1, TAP1, PIGA,
GPR180, CLEC12A, JMY, SDK2, NAAA, IL2RA, RGL1, ARHGEF3
